Organism: Homo sapiens
Source: ChEA3 tissue library, adipose
Content: genes co-expressed with the factor in samples of this tissue

Co-expressed genes (300):
CACNA1C, SLC2A10, FBXW8, BASP1, SCN8A, SHC3, VDR, PTK7, RCN1, GNB4, SH3PXD2B, ROR2, NAV2, MMP2, MMP14, ABHD17C, RTN4RL2, KIF26B, SEC24D, DENND2B, TSPAN5, CDH11, FN1, MTHFD1L, OSBPL3,
TRAM2, HIF1A, WEE1, CTHRC1, ADAM10, PRKCA, LAYN, PRR16, ENTPD7, NTNG2, KDM5B, PTPN9, TMEM92, CHD3, HS6ST1, FKBP10, P3H3, ALDH1L2, IGF2BP2, NXN, P4HA2, FAP, CCDC136, MRC2, RCC2,
ARNT2, SH3BP4, RAI14, COL1A2, FRMD6, MEIS3, SAP30, ACBD3, PTPRD, MYO1E, CYP1B1, OLFML3, IER5L, RCC1, PTGS1, MYOF, ATP8B2, GCNT1, AMPD2, GLIS3, FGF7, TRPV4, FHOD3, PCOLCE, DEPDC7,
ARL4C, CNN2, SPOCK1, COL6A3, CDK14, MTCL1, MINAR1, SLC22A15, MARCKS, ULBP1, SORCS2, EMILIN1, GALNT10, CALU, ELOVL4, STT3A, IL36R, LMAN1, CCN4, TPBG, TENM3, NFATC4, PRKG1, KIAA1549L, RECK,
TPM4, SLC44A1, GOLM1, DLG4, SNX18, DZIP1, GARS1, COL3A1, UCK2, SERPINH1, PDIA5, TMEM98, SNAPC1, CLIP2, MAP4K4, MTHFD2, NEK6, COL5A1, WNT5A, TGIF1, GALNT7, ADAMTS2, IKBIP, MYO1D, GPX8,
SMYD3, CLEC11A, PDGFRA, KCTD17, CBS, GPR176, NCS1, CCBE1, TMEM263, MAN2A1, SLC38A2, LOX, CMTM4, EHD3, PTX3, COL7A1, SNAI2, CREB3L1, KIF3C, GNPNAT1, TLCD3A, SCRN1, FHL3, SPTY2D1, SDC4,
CLSTN1, SGMS2, PTPRN, FAM3C2P, BEND6, DRAM1, ALPK2, SLC38A1, ANTXR1, B3GNT9, THBS1, DPP4, PCDHGA12, VASN, PRRC1, VGLL3, CKAP4, BICD1, NT5C1B, ISL2, SLC13A3, TPST1, LRP12, TMED3, FGF14,
LAMA1, UBE2Z, DKK1, WIPI1, LSM11, PHC2, FAM20A, MFAP2, LPAR1, MEAK7, TNIK, RALGPS2, TANC2, DDAH1, GGN, TMEM171, PTP4A1, TGFBR3L, P4HA3, POGLUT2, ATP10D, BCAT1, FBXL19, P3H4, DLG5,
ADAMTS7P4, CHN1, FAM3C, HYCC1, RAD1, JAM3, TSHZ3, RAB11FIP5, HS3ST3B1, RP11-269G24.7, BAX, PHETA2, RPL29P19, SPATA20P1, MBOAT2, CCDC74A, PRKD1, TGFBR1, IER5, SLC38A4, MICB, EPHB3, TUSC3, NUDT11, ARMCX2,
OSTC, PAPPA, LIMK1, P4HB, CDC42EP3, AHRR, FLNC, MB21D2, SLC7A1, GRIN2D, FSIP1, KIRREL1, FZD1, POPDC3, GTF3C4, AC093724.2, AC108463.2, INSYN2B, FAS, ACTG1, ZDHHC20, HOMER1, ZMAT3, NT5DC2, ZSWIM4,
COL1A1, KCNK2, PCDHGB5, TMEM39A, CHSY3, QSOX1, KCNS1, CHSY1, KDELR2, SHMT2, PLIN3, CERCAM, FSCN1, IL1R1, RAB23, CCDC8, FAM167A, RUNX1, ZNF699, CHPF2, PRICKLE1, SOX12, THBS2, TWSG1, IFNWP19,
YEATS2, GPR161, PYCR1, ZFP69B, P3H1, LRP4, ZNF516, SEC31A, UGDH, APOBEC3F, ADSS2, COL6A1, RPS11P5, TMEM119, RPS2P46, COPB2, EVC, MASP1, COL6A2, GALNT5, CPLANE2, GALNT2, ASNS, ABC14-864958H18.2, ADAM9

Transcription factor: RUNX2 (RUNX family transcription factor 2)
